Organism: Homo sapiens
Source: miEAA, NPInter mature

microRNAs (2):
hsa-miR-29b-1-5p, hsa-miR-93-3p

microRNA set: DNMT3B
